Bladder cancer childhood
Homo sapiens, Enrichr library Rare Diseases GeneRIF ARCHS4 Predictions

Set type: genes associated with a disease
Resource: https://www.ncbi.nlm.nih.gov/gene/about-generif

Genes (200):
ATXN2L, IGKV1D-37, ERF, VCP, NUP210, SF1, EIF4H, SF3A1, HLA-B, KLF13, WDR6, SLC38A10, EHBP1L1, DGCR2, TAOK2, TMEM259, STIP1, SEPTIN2, ESYT1, STK40, PBX2, SH3BP1, CIC, NONO, NLRC5,
DNM2, SMARCB1, ACADVL, NOP9, EML3, TGFBR2, FMNL1, HLA-A, MICAL1, GRK2, HNRNPM, RIN3, ARHGEF1, STRN4, POLDIP3, TRPC4AP, ILF3, LDB1, CPSF7, RASAL3, DENND1C, ARHGAP4, DIDO1, UBA1, RUSF1,
BAG6, HNRNPC, CYTH1, DHX38, FBRS, XAB2, KHSRP, EIF3C, DAZAP1, TMC6, SKIC2, FBH1, DCAF8, TXNIP, ARHGAP30, DENND4B, CMTR1, PER1, UBTF, PACSIN2, DDB1, IL4R, PCBP1, SEPTIN9, EEF1D,
ZNF592, SNRNP200, RHOA, CTDSP1, LIMD2, POLR2A, UPF1, GAK, RAF1, PHRF1, ARHGAP45, ENGASE, TRABD, AC090945.1, DCAF15, MED12, HELT, RALY, NDOR1, CCAR2, METTL3, SRRT, INTS1, U2AF2, REXO1,
MLLT6, TAP1, LENG8, ACIN1, MAML1, PLCG1, KDM5C, PPP6R1, GANAB, SBNO2, FLII, ANAPC2, EXOC7, DDX17, NBEAL2, HNRNPL, FUS, STIM1, GTF3C1, SMG5, PFKL, RBL2, APH1A, EEF1G, CSNK1G2,
SRRM2, CCT7, PBXIP1, FAM53B, CNNM3, ISY1-RAB43, MINK1, PRRC2A, POM121, TRAF7, ZNF212, ARHGEF18, EWSR1, CTDSP2, MAP3K3, RNF40, ADAR, MOGS, MAF1, RPL3, PRPF8, TYK2, USP19, KHNYN, DIAPH1,
RAVER1, KDM2A, STAT5B, ATXN7L3, HNRNPK, SUN2, PSMD3, TDRD7, CTB-50L17.10, PTBP1, RASSF5, CABIN1, KAT2A, EIF4G1, NOP53, SBF1, HDAC7, PPP5C, NADK, HIRA, STAT6, ATP13A1, TBCD, ASXL1, SUPT6H,
SNRNP70, DDX39B, HLA-E, SAFB, RNF166, EIF3G, ARAP1, MTA2, UNC13D, MCL1, NOTCH1, EEF2, POLRMT, NUCB1, TM9SF4, TRAPPC10, SZRD1, GATAD2A, RIC8A, CSK, SMPD4, ZDHHC5, MKNK2, HNRNPUL1, PSME3
